epidermal cell division (GO:0010481)
Danio rerio, FishEnrichr library GO Biological Process GeneRIF Predicted zscore

Set type: genes predicted for the term from their co-expression with genes already linked to it

Genes (74):
crispld2, cdc14aa, slc2a10, socs3a, foxj1a, mustn1a, daw1, ift88, dmrt1, sdc4, f10, cdkl1, fosab, stk36, lepa, pgr, mthfd1a, mul2, pdlim5a, fn1b, plin6, pdgfrb, dnaaf11, ift56, ift54,
egr1, opn5, csrp1a, amh, sycp1, il4r.1, cc2d2a, aldh1a2, odad3, fosl2, dzip1l, smad7, vegfaa, cep72, rbp4, abrab, jdp2b, draxina, ttll3, ddit3, kif17, tgfb1a, cldnk, cftr, tlr5a,
cxcl18b, dpt, gsdf, asic4a, mmp14a, prok2, tmie, angptl3, serpine1, cetn4, gadd45ba, drc4, rab6a, tcf21, zdhhc16a, ahi1, galr2b, vegfd, dnaaf4, cd164, acvrl1, otpa, optn, bbip1
